Organism: Homo sapiens
Source: Harmonizome dataset Pathway Commons Protein-Protein Interactions
Set type: interacting protein
Association: protein-protein associations from low-throughput or high-throughput protein-protein interaction data
Measurement: association by data aggregation

Genes (747):
AAK1, AAMP, ACAD11, ACADM, ACAT1, ACOX1, ACTA2, ACTB, ACTBL2, ACTN1, ACTN3, ACTR3, AGL, AGO1, AGO2, AHCY, AHNAK, AHSA1, AIFM1, AKAP9, ALB, ALDH2, ALDH3A2, ALDH9A1, ALDOC,
ALYREF, AMPD1, ANAPC5, ANK2, ANKFY1, ANXA1, ANXA2, ANXA4, ANXA7, AP2A1, APOBEC3B, ARF1, ARG1, ARPC2, ASB2, ATG16L1, ATG2A, ATG3, ATG4B, ATG7, ATP5F1A, ATP5F1B, ATP5F1C, ATP5MG, ATP5PO,
ATP6V1G2, AZGP1, BCKDHA, BCL2L2-PABPN1, BICD1, BRD8, BRIX1, BUB3, C18orf32, C1QBP, CAD, CALML5, CALR, CALU, CANX, CAPZB, CARM1, CAT, CBR3, CCAR1, CCDC106, CCT2, CCT3, CCT4, CCT6A,
CCT7, CCT8, CDC16, CDC5L, CDH2, CDK4, CDSN, CFL1, CGN, CHM, CHTOP, CIRBP, CKAP4, CKB, CLASP2, CLCF1, CLIC1, CLTC, CLTCL1, CNN1, COPB2, COPG2, COXFA4, CPSF6, CPT1A,
CRKL, CSTA, CSTB, CTNNB1, CTPS1, CTSA, CTSD, CTTN, CUL3, CWC15, CWC27, CYP2C8, CYP4Z2P, DAP3, DAZAP1, DCD, DDB1, DDOST, DDX1, DDX17, DDX21, DDX24, DDX39A, DDX3X, DDX41,
DDX5, DDX50, DGAT2L7P, DHX15, DHX30, DHX36, DHX9, DLAT, DLD, DLGAP4, DLST, DNAJA1, DNAJB1, DNAJC10, DNTTIP1, DOK1, DOK7, DPF2, DSC2, DSG1, DSG4, DSP, DUT, DYNC1LI1, EBNA1BP2,
ECH1, EDC4, EEF1A1, EEF1A2, EEF1B2, EEF1G, EEF2, EFTUD2, EIF2AK2, EIF4A1, EIF5A, EIF5A2, ELAVL1, ENO1, ENO2, EPB41L5, EPDR1, EPPK1, EPRS1, ESR1, ESR2, EWSR1, EXOSC3, EXOSC9, EZR,
F7, FAM120A, FAM91A1, FASN, FAU, FIP1L1, FLCN, FLG, FLG2, FLNA, FLNB, FLNC, FMR1, FNIP1, FTO, FTSJ3, FUS, G3BP1, G3BP2, GABARAP, GABARAPL1, GABARAPL2, GAPDH, GARS1, GART,
GFAP, GIGYF1, GM2A, GNB3, GNL2, GNL3, GOLGA3, GOLGA4, GPC6, GPI, GRWD1, GSN, GSPT1, GSTP1, GTF2I, GTF3C1, GTF3C3, GTF3C4, GTF3C5, GTPBP4, GUCY2F, GYG1, GYS1, H1-10, H1-2,
H2AC4, H2BC13, H2BC21, H4C6, HACD3, HADHA, HADHB, HCFC1, HCFC2, HEATR4, HNRNPA0, HNRNPA1, HNRNPA2B1, HNRNPA3, HNRNPAB, HNRNPC, HNRNPD, HNRNPDL, HNRNPF, HNRNPH1, HNRNPH2, HNRNPH3, HNRNPK, HNRNPL, HNRNPM,
HNRNPR, HNRNPU, HNRNPUL1, HP1BP3, HPRT1, HR, HSD17B10, HSD17B4, HSP90AA1, HSP90AA2P, HSP90AB1, HSP90B1, HSPA1B, HSPA1L, HSPA4, HSPA4L, HSPA5, HSPA6, HSPA7, HSPA8, HSPA9, HSPB1, HSPD1, HSPE1, HSPH1,
HTATSF1, HYOU1, IGF2BP1, IGF2BP3, IGHG2, IGHM, IGKV1-5, ILF2, ILF3, IMPDH2, IPO5, IRGQ, JUP, KARS1, KATNAL2, KBTBD6, KEAP1, KHDRBS1, KHSRP, KRI1, KRT1, KRT10, KRT13, KRT14, KRT15,
KRT16, KRT17, KRT2, KRT24, KRT3, KRT31, KRT33B, KRT35, KRT4, KRT5, KRT6A, KRT6B, KRT6C, KRT71, KRT75, KRT76, KRT77, KRT78, KRT80, KRT82, KRT85, KRT9, KYAT3, LAD1, LANCL1,
LARP1, LAS1L, LDHA, LETM2, LGALS3BP, LGALS7B, LGMN, LIN7A, LMNA, LMNB1, LNX1, LONP1, LRRC1, LRRC15, LRRC59, LSM2, LUC7L2, LYAR, MAP1B, MARS1, MATR3, MCCC2, MCM3, MCM5, MDH2,
MED1, MED12, MED13, MED14, MED16, MED17, MED23, MED24, MED27, MED4, MIDEAS, MIF, MOV10, MPP2, MRPL44, MRPL45, MRPS15, MRPS2, MRPS21, MRPS22, MRPS27, MRPS31, MRPS5, MRPS9, MTA2,
MTHFD1, MTPN, MYBBP1A, MYH9, MYL6, MYLK2, MYO1C, MYO3B, MYO5A, NACA, NAP1L1, NAP1L4, NAT10, NBPF8, NBR1, NCBP1, NCOA3, NCOA7, NDUFS4, NEDD4, NEK9, NENF, NFKB1, NIF3L1, NIPSNAP1,
NIPSNAP2, NME1, NOC3L, NOM1, NOP2, NOP56, NPM1, NRIP1, NSMAF, NUCLEOLIN, NUDT1, NUDT21, NUP205, NUP210, NUP214, NUP88, NXF1, P4HB, PABPC1, PABPC1L, PABPC3, PABPC4, PABPC5, PABPN1, PACS1,
PAICS, PAIP2, PBRM1, PCBD1, PCBP1, PCBP2, PCMT1, PDCD6, PDIA3, PDIA6, PDXK, PEBP1, PELP1, PES1, PFN1, PFN2, PGAM2, PGK1, PHB1, PHB2, PHGDH, PIK3R4, PIP, PKM, PKP1,
PKP3, PLEC, PLOD1, PLOD3, PLRG1, PLS3, POF1B, POLR2A, POLR2E, PPIA, PPP1CC, PPP2CA, PPP2R1A, PPP2R2B, PPP3CB, PRDX1, PRDX2, PRDX3, PRDX4, PRDX6, PREPL, PRKCI, PRKDC, PRKRA, PRMT1,
PRMT5, PROSER2, PRPF19, PRPF31, PRPF38B, PRPF39, PRPF6, PRPH2, PRRC2C, PSMA6, PSMB1, PSMB2, PSMB5, PSMC3, PSMD1, PSPC1, PTBP1, PTCD3, PUF60, PURA, PWP1, PYGL, QPCT, RAB11FIP5, RAB15,
RAB1A, RAB33B, RAB39A, RAB7A, RACK1, RAE1, RALY, RANBP2, RANBP6, RBBP4, RBBP6, RBM10, RBM14, RBM25, RBM28, RBM34, RBM39, RBM43, RBM47, RBM4B, RBMXL2, RCBTB1, RCC2, RCN2, RDX,
RFC1, RFC2, RFC4, RMDN3, RO60, RPF2, RPL10, RPL10A, RPL10L, RPL11, RPL12, RPL13, RPL13A, RPL13AP3, RPL14, RPL15, RPL17, RPL18, RPL18A, RPL19, RPL21, RPL22, RPL23, RPL23A, RPL24,
RPL27, RPL28, RPL29, RPL3, RPL30, RPL31, RPL32, RPL34, RPL35A, RPL36, RPL36AL, RPL3L, RPL4, RPL5, RPL6, RPL7, RPL7A, RPL8, RPLP0, RPLP1, RPLP2, RPN1, RPS10, RPS11, RPS13,
RPS14, RPS15A, RPS16, RPS17, RPS18, RPS19, RPS2, RPS20, RPS23, RPS24, RPS25, RPS26, RPS27L, RPS3, RPS4X, RPS4Y1, RPS5, RPS6, RPS7, RPS8, RPS9, RPTN, RRBP1, RRP1, RRP12,
RSL1D1, RTCB, RTRAF, RUVBL2, S100A11, S100A16, S100A8, S100A9, SAMHD1, SCN1A, SDHA, SDHB, SEC23A, SEC23B, SEC24A, SEC24B, SEC24C, SERBP1, SERPINB13, SERPINB2, SERPINB3, SERPINB4, SERPINH1, SF3A1, SF3B3,
SF3B4, SFN, SFPQ, SIN3A, SIPA1L2, SLC25A3, SLC25A5, SLC7A6, SMARCA4, SMARCA5, SMARCB1, SMARCC1, SMARCC2, SMC1A, SMN2, SMTN, SND1, SNRNP200, SNRNP27, SNRNP70, SNRPA, SNRPB, SNRPC, SNRPD1, SNRPD2,
SNRPD3, SNRPE, SNRPF, SNRPG, SPRR1B, SPTAN1, SPTBN1, SQSTM1, SRP14, SRRT, SRSF1, SRSF10, SRSF11, SRSF2, SRSF3, SRSF4, SRSF5, SRSF7, SSB, SSBP1, SSR1, SSR4, STBD1, STIP1, STRAP,
STRBP, SUPT16H, SYNCRIP, SYNGAP1, TAF15, TAGLN2, TARDBP, TBC1D2B, TCOF1, TCP1, TENM3, TEX10, TF, TFG, TGM1, TGM3, THOC6, TIA1, TIAL1, TIMM50, TMC1, TMED10, TMEM160, TNRC6B, TOGARAM1,
TOP1, TRA2A, TRAP1, TRIM21, TRIM24, TRIM28, TRIM45, TSLIG3A, TSR2, TTBK2, TUBA1C, TUBA4A, TUBB, TUBB1, TUBB4B, TUFM, TUT4, TXN, U2AF1, U2AF2, U2SURP, UBA5, UBA52, UBC, UNC80,
VDAC2, VIM, VSIG8, VTN, WBP2, WDR11, WDR18, WDR45B, WDR5, WDR62, WDR77, XRCC5, XRCC6, XRN2, YAE1, YBX1, YBX3, YTHDC2, YWHAB, YWHAE, YWHAZ, ZNF638

Gene list: PRPH
peripherin. This gene encodes a cytoskeletal protein found in neurons of the peripheral nervous system. The encoded protein is a type III intermediate filament protein with homology to other cytoskeletal proteins such as desmin, and is a different protein that the peripherin found in photoreceptors. Mutations in this gene have been associated with susceptibility to amyotrophic lateral sclerosis. [provided by RefSeq, Jul 2008] (NCBI Entrez Gene Database, 5630)
Link: http://www.ncbi.nlm.nih.gov/gene/5630
